# Mid_hindgut epi, Embryonic stem cells

Organism: Homo sapiens
Source: singleCellBase
Tissue: Embryonic stem cells

Markers, PMID 33152263 (2):
CDX2, ELF3

Subtypes: Mid/hindgut epi
Papers: Defifining the Teratoma as a Model for Multi-lineage Human Development
